Organism: Dictyostelium discoideum
Source: Gene Ontology annotations
Aspect: molecular function
Evidence codes: IBA biological aspect of ancestor; IEA electronic annotation; ISS sequence or structural similarity

Genes annotated directly (2):
- aspA (L-asparaginase I): enables, IEA; ISS; IBA
- DDB_G0279357 (hypothetical protein): enables, IEA; IBA

GO term: asparaginase activity
Catalysis of the reaction: L-asparagine + H2O = L-aspartate + NH4+.
Identifier: GO:0004067
Parent terms: is a amidase activity
